# hyporeflexia

Organism: Homo sapiens
Source: Harmonizome dataset HPO Gene-Disease Associations
Set type: phenotype
Association: gene-phenotype associations by mapping disease genes to disease phenotypes
Measurement: association by data aggregation

Reduction of neurologic reflexes such as the knee-jerk reaction. (Human Phenotype Ontology, HP_0001265)

Genes (152):
ABCA1, ABHD12, ACO2, ACTA1, AIFM1, ALDH5A1, APTX, AR, ARSA, ATL3, ATP7A, ATXN2, BAG3, BICD2, BSND, C19orf12, CHCHD10, CHMP2B, CLCNKA, CLCNKB, COASY, CRYAB, DARS2, DCAF8, DES,
DMD, DNM2, DNMT1, DYNC1H1, DYSF, EGR2, ELOVL4, ELP1, ERCC2, ERCC6, FGD4, FHL1, FIG4, FKTN, FLNC, FMR1, FOXRED1, FUS, GAN, GARS1, GDAP1, GJB1, GNB4, GRIA3, HDAC4,
HK1, HSD17B4, HSPB1, HSPB3, HSPB8, HSPG2, IGHMBP2, INF2, KARS1, KCND3, KIF1A, KIF1B, LDB3, LITAF, LMNA, LPIN1, LRSAM1, LYST, MED25, MEGF10, MFN2, MGME1, MPV17, MPZ, MRE11,
MTPAP, MYH14, MYOT, NDRG1, NDUFA1, NDUFA11, NDUFAF1, NDUFAF2, NDUFAF3, NDUFAF4, NDUFAF5, NDUFB3, NDUFB9, NDUFS1, NDUFS2, NDUFS3, NDUFS4, NDUFS6, NDUFV1, NDUFV2, NEB, NEFL, NUBPL, PEX1, PEX12,
PHYH, PIGN, PIK3R5, PLP1, PMM2, PMP22, PNKP, PNPLA6, PNPT1, POLG, POMT2, PRX, PSAP, RAB7A, RAI1, REEP1, RETREG1, RMND1, RNF170, RRM2B, RUBCN, SBF2, SEPTIN9, SETX, SHANK3,
SLC25A19, SLC5A7, SMN1, SMPD1, SNIP1, SOX10, SPTLC1, ST3GAL5, STAC3, STIM1, SUCLA2, SZT2, TBC1D24, TGFB3, TPI1, TPM2, TRIM32, TRPV4, TTR, TUBA8, TWNK, VAPB, VPS13A, WDR81, WNK1,
WWOX, XPA

Link: http://compbio.charite.de/hpoweb/showterm?id=HP:0001265
